ZNF891 (zinc finger protein 891)
Homo sapiens, ChEA3 tissue library, innate immunity

Content: genes co-expressed with the factor in samples of this tissue

Co-expressed genes (300):
MCF2L2, ZBTB8B, SPINK9, PGM5P2, RP11-111M22.2, RPS6KA5, FAM221A, ZNF829, CA5A, KCNJ6, ZNF26, ZBTB8A, CYP3A5, CHST6, SAG, GCNT3, FAM228B, TRMT9B, SCRG1, NPFFR1, ASB3, ZNF527, NOS1, ZC3H8, NEK5,
RNFT2, ZNF793, SPIRE2, TFAP4, PCDHB1, RASEF, PLPP2, RP11-307A17.2, AC073065.3, FBXL18, WDR31, GPLD1, TRIM73, CDKL5, ADAMTSL3, MGAT4C, MANSC1, KLRD1, MYLK3, RP5-994D16.11, GSTO2, ATP10B, TRIM72, MMS22L, HNRNPA1P54,
GSDMB, HSD17B2, ZNF70, RIMS2, PGBD4, PLA2R1, TYRO3, SLC35A3, TBC1D8B, GABPB2, CFAP54, PKD1L2, ZNF426, RAD54L2, ZNF383, CHST12, CYB5R5, TCF23, NANOG, CFAP92, MAB21L3, CRPPA, GTF2IRD2, TMPRSS4, TOGARAM2,
NOPCHAP1, KIR3DX1, SPP2, C15orf40, C2CD3, ZNF850, GDPGP1, CNKSR3, ZNF835, FGF13, ZBTB25, ZNF665, GEMIN6, FRK, RHD, C4orf36, SLC35E3, TMEM212, LCLAT1, MYO15A, SULT1B1, SLC9A4, ZNF397, CTD-2521M24.4, SLC25A16,
IRAK1BP1, DNAL1, PPIAL4G, CACNA1A, GPALPP1, ETFBKMT, CYP4F8, PRSS27, ZNF280B, RIC8B, METTL21A, HERC2P8, WFDC1, MIPOL1, CFAP74, REXO1L1P, EFCAB11, MS4A2, CFAP69, XPNPEP3, FAM107A, YIPF4, METTL8, GYG2P1, POTEC,
RBM22P2, EXPH5, SLC24A2, C2orf81, RPAP2, CEP41, CFAP221, CCDC122, SACK1F, ALG14, WTIP, ABCC9, DEPDC4, EML6, DNASE1, PDE4C, ADAM32, ZNF8, MGA, HLA-V, AC156455.2, EFHC1, EFCAB12, AFG2A, GJD2,
ZNF546, FAM227A, HERC2P5, CATSPERG, ZNF493, GUSBP3, TSPAN10, HYKK, AC008132.13, ZNF774, NEDD4, PTPN14, SHROOM4, BTBD9, ZNF667, IGSF9, ZNF442, TMEM45A, SRGAP1, LRRC74B, KPNA5, NMD3, FSIP2, TTLL5, WDPCP,
RP11-229P13.2, MARVELD2, ELAPOR1, NAALADL2, DCD, ORC4, SCLY, CMB9-22P13.1, CLDN4, CYP1A2, ZSCAN30, CPEB1, ZNF462, OPRD1, SPATA17, CIBAR1P2, TTC19, PLAG1, SLC3A1, TMTC3, KIF6, AC008914.1, SMAD2, RP11-38O23.4, AARD,
ZNF37BP, FUT2, ATAD3C, TFDP2, HTN1, DMAC2L, ADGRD2, GRAMD4P3, SLC27A5, COL8A1, SIX3, ZNF556, COL28A1, H2BC26, FANCD2, TMEM78, OR9Q1, SYT14, MORN3, RP11-93O17.2, GNRHR2, KIAA1328, LMOD3, TMEM116, MROH7,
INPP5F, NAV3, CFAP97D1, RP11-583F2.1, ERBB3, NEUROD1, AC006509.7, ONECUT3, MOGAT3, POU2AF1, LRRC2, DPP6, ZNF585B, MINAR2, LIPH, ZNF268, SLC13A5, ZNF431, FAM241A, SCYL3, AC009060.1, CCNB3P1, TRIML2, FLRT2, SRRM4,
ARID5B, ZNF121, CNOT7, HOXB13, SKINT1L, CDH19, Z97634.3, EYA1, TNR, ANKS4B, PLEKHH2, PDE10A, WDR93, HEPACAM, USHBP1, AC008565.1, RILPL1, PDZD7, INMT, CYP46A1, KCNE4, PPP1R13L, ANXA8L1, LRRC74BNL, OPHN1,
CCDC169, ARHGAP28, MPLKIP, RP11-484L7.1, USP8, GABBR2, ANKRD30B, PCDHA5, ASTN2, ANKS1B, MECOM, ARHGEF26, CA5B, CFAP107, OSBPL6, RP11-358L22.2, RAD52, RP11-749H20.3, ZNF716, MYCBPAP, SLC35D4, RP11-578F21.4, MRPS17P1, RP11-628J14.1, ADGRF1
